# PAX4 (paired box 4)

Organism: Homo sapiens
Source: ChEA3 tissue library, retina
Content: genes co-expressed with the factor in samples of this tissue

Co-expressed genes (300):
RP11-80F22.16 CTD-2593A12.3 RPL30P6 RP11-1267H10.4 RP11-332E19.1 AC012075.1 OR5M12P DNAJA1P1 MTCO2P33 PRG3 CLUHP11 MTCO1P54 AP000648.3 HNF4GP1 NDUFB4P11 TOMM22P1 RFPL4AP7 RP11-744K17.8 OR4A6P AK6P1 RP11-267C16.2 RPL12P46 DEFB121 RP11-137D19.1 MTND1P30
OR7E87P OR10J6P OR8B3 AC018892.8 UGT2B25P RP11-552J9.11 MEP1AP4 OR8H3 EIF4A2P5 RP13-644M16.4 RP11-603B13.1 RP11-512N21.1 OR13D2P NDUFB4P7 NOTCH2P1 RP11-356M17.1 CTA-125H2.3 OR2T4 OR1X1P CYP3A54P OR2J3 RP11-294C11.7 MTND4LP18 RP11-529O20.2 KRT84
RP11-200A13.1 AC092570.4 OR1X5P RP11-513D4.3 MTCO2P23 IFNL1 RP11-536C10.19 RPL12P36 MAS1LP2 RP11-360A9.3 OR5AN1 OR2W5 LILRP2 RP5-884C9.3 RP11-68D16.2 OR7E37P CTSLP8 OR1I1 CES1P2 AC093084.1 RP11-375N9.2 S100A12 ACCSL U82671.8 AC098817.5
FGF6 RP11-318I4.2 RP11-436P7.1 TRAV35 PRELID3BP2 AZGP1P1 HMGB1P18 OR1A1 SPANXN5 CTD-3073N11.5 OR7E163P HMGB1P38 RFPL4AP6 RP11-793H4.1 IGKV3-25 TMCC1P1 RP11-622A1.1 APOOP2 RP11-115A15.4 RP11-397K18.1 ZACNP1 OR2AS2P SIGLEC21P RP11-19P22.6 RP11-313I2.6
CDY14P CDY23P TRAV4 FAM166AP9 RP11-529G21.3 RP11-366M4.18 KRT18P35 OR2V2 RP5-859I17.3 AC018880.1 MTCO2P32 GU182343.1 RP11-109F19.1 RP5-1024G6.9 RP1-128M12.3 AC005626.3 IGHVIII-26-1 RAB11AP2 CTB-23I7.3 RP11-453O22.1 AC011233.2 XAGE1A USP9YP6 CTB-83J4.3 RP3-378P9.1
TRAV10 RP11-275N1.3 OR5H2 MTND3P24 OR56B2 AC007967.4 HLA-DQB3 IGHVII-49-1 RP11-272G22.1 CALR4P TNP1 RP11-245G13.1 DEFB136 RP3-491M17.1 AP000351.4 KRTAP19-9P SSX14P OR4A21P ZNF683 VN1R40P RP4-612B18.3 FXNP1 CDY20P TRGJP1 OR5H7P
CTD-2200P10.3 SNURFL RP11-241N4.2 OSBPL9P1 CTD-3093B17.2 RP11-370P15.1 RP11-762J3.1 FAM197Y1P RP11-193H5.9 NUTF2P8 RP11-74M13.5 RPIAP1 WBP1LP1 CTA-313A17.5 OR7K1P PRSS3P1 RP3-340H11.2 TRBV7-6 RPL21P66 ATP5MGP5 RP3-377O6.2 RP11-670N15.2 RP11-359H3.4 SAP18P1 RP11-325L12.3
SASH3 AC009263.2 OR2AH1P CENPUP2 AC092638.2 OR6C66P RP11-187E13.3 TSPAN16 RP11-651H2.1 AC008984.7 OR5BS1 GP9 CLECL1 MTND3P12 RP11-692E14.1 NPM1P51 VN1R79P RP11-515C16.7 RP11-321E2.6 AL591704.9 IL9RP2 TAS2R41 OR6R1P OR2M1P RP1-272E8.2
AF003529.2 AE000659.41 RP11-101B14.4 MRPS36P5 PUDPP1 RNF19BPX RP11-585K6.2 RP11-432M8.20 RNASE12 TXNP5 RP11-578F21.6 OR52A5 OR4R3P TREML4 BPIFA2 TULP3P1 RP11-193H5.7 BPIFB2 SLC6A21P HNRNPA1P51 TRAJ58 DDX43P2 ABCB10P1 RAC1P6 GRPEL2P3
RP11-638D14.1 IFNA4 OR2L2 MTCO3P35 SLC22A7 RP11-344G13.2 TLR8 TACC1P1 OR4D10 HMGN2P31 H2BC1 OR51N1P CPN1 RP4-666O22.3 RP11-513D4.1 RP11-74M13.6 OR8U3 RP11-281O15.2 OR5K4 IGKV3D-11 RP11-18B3.3 BMX OR5BA1P FANCD2P2 BX682235.1
SPATA16 GOLGA6L11P DPRXP3 KRTAP25-1 MED15P7 LIPN RP11-25C15.1 QTRT1P1 AC009500.2 MS4A6E BTBD7P2 IGKV3OR22-2 USP17L18 TRBV5-2 MTND6P33 RP13-77O11.12 RNASE11 RP11-148O7.2 PPBP MTCO1P35 GEMIN2P1 RP11-572H4.1 IGLVVI-25-1 RPS29P28 KRTAP20-2
RP11-497J7.4 OR10AB1P MTND4P19 OR13Z2P SLC35G4 RP11-403I13.9 AC090955.5 AC008834.2 HSPD1P21 RP11-419L20.2 RUFY4 TRBV21OR9-2 RP11-432M8.1 CTD-2127O16.2 RP11-58O3.1 GSTA6P CYP2C59P AC011999.1 RP11-618I10.1 NDUFB9P3 OR9S24P OR2AS1P RAC1P3 DNASE2B OR6C5P
